zinc ion homeostasis (GO:0055069)
Danio rerio, FishEnrichr library GO Biological Process 2018

Set type: genes annotated to a Gene Ontology biological process

Genes (10):
- mt2 (metallothionein 2)
- slc30a9 (solute carrier family 30 member 9)
- slc39a10 (solute carrier family 39 member 10)
- slc39a13 (solute carrier family 39 member 13)
- slc39a14 (solute carrier family 39 member 14)
- slc39a4 (solute carrier family 39 member 4)
- slc39a5 (solute carrier family 39 member 5)
- slc39a6 (solute carrier family 39 member 6)
- slc39a7 (solute carrier family 39 member 7)
- slc39a8 (solute carrier family 39 member 8)
